Organism: Xenopus laevis
Source: Gene Ontology annotations
Aspect: biological process
Evidence codes: IGI genetic interaction; IMP mutant phenotype; TAS traceable author statement

Genes annotated directly (7):
- lmx1b.S (LIM homeobox transcription factor 1, beta, gene 1 S homeolog): acts upstream of or within, IMP PMID:18687324
- pax8.L (paired box 8 L homeolog): acts upstream of or within, TAS PMID:12490201; IGI with lhx1.L PMID:15355349; IGI with pdzk1ip1.S PMID:19909807
- lhx1.L (LIM homeobox 1 L homeolog): acts upstream of or within, IGI with pax8.L PMID:15355349
- pdzk1ip1.S (pdzk1 interacting protein 1 S homeolog): acts upstream of or within, IGI with lhx1.L PMID:19909807; IGI with pax8.L PMID:19909807; IMP PMID:19909807
- ube2d4.L (ubiquitin conjugating enzyme E2 D4 L homeolog): acts upstream of or within, IMP PMID:18021256
- wnt4.L (Wnt family member 4 L homeolog): acts upstream of or within, IMP PMID:12142017
- zfp36l2.L (ZFP36 ring finger protein-like 2 L homeolog): acts upstream of or within, IMP PMID:12914788

Further genes annotated to more specific terms (7):
- fzd8.L (frizzled class receptor 8 L homeolog)
- invs.L (inversin L homeolog)
- irx1.L (iroquois homeobox 1 L homeolog)
- irx1.S (iroquois homeobox 1 S homeolog)
- irx3.L (iroquois homeobox 3 L homeolog)
- mecom.S (MDS1 and EVI1 complex locus S homeolog)
- wt1.S (WT1 transcription factor S homeolog)

GO term: pronephric nephron tubule development
The process whose specific outcome is the progression of a pronephric nephron tubule over time, from its formation to the mature structure. The pronephric nephron tubule is an epithelial tube that is part of the pronephric nephron and connects the filtration unit (glomerulus or glomus) of the pronephros to the pronephric duct.
Identifier: GO:0039020
Parent terms: is a nephron tubule development; part of pronephric nephron development
Child terms with annotated genes: pronephric proximal tubule development (3); pronephric distal tubule development (3); pronephric nephron tubule morphogenesis (5)
